Organism: Rattus norvegicus
Source: Gene Ontology annotations
Aspect: biological process
Evidence codes: IMP mutant phenotype; ISO sequence orthology

Genes annotated directly (3):
- Ace (angiotensin I converting enzyme): involved in, ISO
- Il1b (interleukin 1 beta): involved in, ISO
- Mir23a (microRNA 23a): involved in, IMP PMID:25798059

GO term: negative regulation of gap junction assembly
Any process that stops, prevents or reduces the frequency, rate or extent of gap junction assembly.
Identifier: GO:1903597
Synonyms: down regulation of gap junction assembly; down-regulation of gap junction assembly; downregulation of gap junction assembly
Parent terms: is a negative regulation of cell junction assembly; is a regulation of gap junction assembly
Regulates: negatively regulates gap junction assembly
